# GTF3C2 (general transcription factor IIIC subunit 2) (part 5 of 7)

Organism: Homo sapiens
Source: GTRD 20.06
Method: at least one ChIP-seq meta-cluster of the factor in the promoter, -1000 to +100 bp from the transcription start site

Bound genes, continued:
ENSG00000239265, TBC1D5, ENSG00000226013, GPBP1L1, RNU6-322P, PRPSAP1, EIF2D, TLN2, CEP170B, SLC35B2, ZNF654, KRT8P37, VTRNA1-1, LMO7, PPIA, NLE1, CCDC152, SMIM43, EPB41L4A-DT, FBXW11, ADPGK, SLC41A3, NRCAM, DPYSL4, AC010463.3,
CEBPA, TNRC6C, AC108134.2, FAM86B3P, AC004920.1, RAD54L, AL161937.1, ZNF28, CYTH1, AP000302.1, EIF4E1B, FMN2, ALG13, MIR4453HG, H1-4, AP000911.1, HLCS-AS1, SCUBE3, LARGE2, ENSG00000251229, NAV2-AS5, PNPO, AGGF1P7, ENSG00000254483, ENSG00000219758,
GSDMD, BBLN, TAPT1, CABIN1, MTCYBP27, RAB7B, RN7SL346P, RUVBL2, ENSG00000275689, ANAPC1, CDC42EP4, LINC02412, TRAF4, PSMD14-DT, ENSG00000254067, SLC12A7, ZNF195, AC018450.2, AL109976.1, TRBV7-2, CCDC117, ENSG00000279322, CDADC1, ZFYVE28, PRORSD1P,
ZNF280D, KRI1, PARP9, NALT1, CLIP4, AC005609.5, ATP1B2, PCP4, ARMC9, SLC25A17, NOM1, SMIM36, ENSG00000227747, AC007423.1, CCNE1, MAGI2-AS3, MIR103A1, LINC02987, ZNF793, MYH9, SYVN1, SLC1A3, ENSG00000250030, MEF2D, SNRPB,
TRIM28, RPL27AP2, ZNF470-DT, HLTF-AS1, GGT1, ENSG00000255427, RHOBTB1, PPP1R2B, TOR1AIP1, ATP6V0E1, BTRC, AP000474.1, METTL4, IL12RB1, RNU7-134P, ZNF586, TPPP, ENSG00000255145, ENSG00000267194, ENSG00000166104, AL161729.2, FBXO28, RHOD, AP001062.2, NEK2,
SLC22A31, ZFTA, FAM78A, AC087627.1, APOBEC3D, CACNA1F, ENSG00000256151, GPT2, ENSG00000265614, SYNE1, ENSG00000267179, PRKCD, NLRP10, ERCC2, MYRF, RPLP0, PPP1R13B, PRDX4, MACROH2A2, MYCBP2, AMPD3, ENSG00000254929, RTL6, KRT18P23, GKAP1,
TTC24, EPHA1, ENSG00000250359, ENSG00000279689, CEP19, AC007620.2, ATP6V1E1, ENTPD3-AS1, DEFA11P, MIR5588, CRACR2A, MED18, AC008875.1, KRT18P16, NPHP3-ACAD11, RPSA, SNAI1, PSMG3, TMEM191A, ENSG00000270673, BZW1, CKAP2-DT, RCN3, LINC00494, AC010336.1,
RPL34P8, RNA5SP515, ENSG00000234445, FAM3B, ADAM15, RNA5SP425, RNU6-997P, ZNF444, BRAT1, AC104984.5, IGF2R, SPATA12, DTX3L, MT-TV, TNKS2-DT, CD101-AS1, VEZF1, RNU6-957P, ENSG00000224134, SRGAP1, ENSG00000273352, APOLD1, CCDC179, YBX2, HOXB3,
SDR16C5, CRYZL2P, RCAN2, AC004241.2, SPINT1-AS1, OCEL1, CCT2, SLC26A6, OSCP1, RCN2, SLCO4A1, HAUS2, CLDN14, ENSG00000227398, PRKAR2A, TAS1R1, TDRD1, ZNF276, LOC100129847, PTCD1, TOP6BL, RNF2, CMC1, ENSG00000224471, ENSG00000227492,
TOM1, ARHGEF2-AS2, GLUD1P3, INF2, ENSG00000279011, SPARC, MYO10, TMEM208, FAM133GP, SLC12A2-DT, AL022329.2, ENSG00000259609, SPRING1, TMEM176A, ENSG00000234607, RB1-DT, NOSIP, STX8, SLC20A2, CA10, ENSG00000216439, FEN1, ZCWPW2, EEF1B2, NUDT9,
ZNF467, ENSG00000271608, KRTAP3-1, MCM2, BCL2A1, ABCA5, LEPR, CALCOCO1, RNF39, IL31RA, LOC101927609, DNAJB1, NDUFA8, AL033528.2, HROB, RNU1-46P, ENSG00000249572, DPH6-DT, PCMTD2, TXNDC16, CDCA7L, ROBO2, SCRN3, AC005972.3, LINC01227,
MIR3178, ZNF268, ENSG00000224334, WASHC3, LOC105371200, CCDC86P1, KIDINS220, DNAJC17, PLK2, AC008083.2, ENSG00000103472, SCLT1, RPSAP31, TMEM198, CEP41, TBC1D15, BRCC3, ENSG00000273948, LIPG, ENSG00000245910, KLHDC10, AURKB, MIR4466, TSLIG3B, ENSG00000228040,
FZD9, AC008641.1, NDUFB2, GFRA1, NAP1L4, PKD1L1, AC015726.2, APLF, AL162431.1, ECT2L, STAG3L4, ING3, MLX, CEMP1, RPS10-NUDT3, ENSG00000215381, VPS28, TNPO1, GARIN5A, RGCC, HSPA5-DT, SCYL2, MIR4299, EIF2AK2, GPR151,
FBXO44, TWIST1, TARS2, NAA40, ENSG00000199640, AC005828.4, ZNF319, TLDC2, GSDME, RNA5SP206, ENSG00000236018, EXTL3, GDA, ACAP2, RN7SL471P, FSTL5-AS1, HMCN1, ELMOD2, LINC01837, ENSG00000227018, ENSG00000257489, SRRD, DDHD1-DT, RNF138P2, ASAP3,
TRAP1, PRRC2A, SLC2A4, RAMP2-AS1, FBXO9, ENSG00000255200, CDH23, GRK5, ENSG00000273155, RN7SL583P, CENPK, TRAF7, AL445647.1, ENSG00000230155, ELOVL5, BTBD8, CC2D1A, NGDN, ENSG00000238225, OSBP2, LINC00473, ZSCAN32, ABCC3, CBR1, RGS5,
RAD17, HADHB, BCAN, FGFBP3, DPH5, LOC100130548, ENSG00000231916, EPHX1, ENSG00000278446, PRTFDC1, AIM2, ENSG00000239238, RPSAP18, MRPL54, AL109811.4, SSU72-AS1, CTSH, TMED2, COX7A2L, HAUS4, ENSG00000227487, KRT86, CLIC1, MIR138-1, GTF3C6P3,
CAT, KANSL2, AC016885.2, ATP1A1, ENSG00000219681, B4GALNT3, NRG1, PCED1A, GRIN3B, GGNBP2, LOC284788, SUMO1, SWAP70, RPSAP28, KDM1B, CCNB1, FRMD6, MT-CO2, ETV1, DOCK5, ZNF569, POU2F3, LINC03014, PKD1L1-AS1, ENSG00000215156,
ENSG00000251638, UBASH3A, CACNA1G, KRT18P43, ENSG00000277764, LYST, RPL5P4, LINC00971, GCSAML, SNHG20, MRRF, PSMD6, NDUFB1, ZNF263, ELOC, TSLIG2, SHISAL2A, TPGS2, SEMA6A-AS2, ZBTB11, AC080013.6, AC015813.4, ERBB2, ARL16, OXA1L,
CLPS, TMEM54, AC022296.4, DYM, AC010319.3, ENSG00000266865, FBXO11, INO80B-WBP1, TPCN2, HNRNPA1, SRSF4, ENSG00000227803, IRX5, DRC8, SNORD15A, LOC100289091, COQ7, IL20, PTTG1IP, ABRACL, REC114, PLAAT3, ENSG00000235546, MMP24OS, KRAS,
MAF, MRPL22, ENSG00000272931, SPIN1, CHRNA7, PPIL3, SANBR, MIR6769B, MYB, AC004895.1, TRPC6P9, SMAD4, LOC124900268, ENSG00000249830, RNU6-1151P, OR3B1P, MTHFD2L, MKRN1, DESI2, FHOD3, CCDC18, AL022313.2, ZPBP, NMS, CCNI2,
TRBV14, ARMH4, PLCG1, PRDM15, RNF40, SEMA3C, ZFYVE9, RBM5, RNU4-39P, PPP2CA, NDUFAF1, PREPL, DEFA8P, RPL7AP80, SLC25A32, INPP5K, SF3B1, ENSG00000231513, LMO4, COL4A3, DLX2, CYB5D2, DLX2-DT, ZNF589, ST13P15,
ZNF443, RNU5D-1, DBF4B, HERPUD1, GBA1, ALDH3B2, WBP4, MCM9, OR4C45, BRD9P1, RNU6-665P, AC090983.1, R3HDM2, TEX26, POLR3B, PRKCQ-AS1, LOC105370921, KRT222, NAA38, SGK1, CPNE1, FABP6, TMEM179B, PTCHD3, EFNB2,
F12, RPL7AP63, PARVB, RNU6-1163P, HLA-L, OR14A16, WHRN, NUP35, ENSG00000260352, RPLP1, NRROS, NEK2-DT, HERPUD2-AS1, ODF2L, MAP6D1, ECH1, ZFYVE21, RXRG, TPD52, AP000640.1, ACY3, VSNL1, ZFPM1, AL358790.1, SRP19,
ASPM, ENSG00000224700, RNU6-1013P, EHD2, NAALAD2, SSH3, BCAT2, AIMP1, COL6A6, ENSG00000248208, DORIP1, UBXN8, FAM171A1, SLC18B1, LPCAT4, RIGI, AC005355.1, GABRR2, AC127002.2, ENSG00000255327, MYL11, PARAIL, ENSG00000258384, DNAJB6, AC005520.5,
NCOA4, PRCPP1, ADAD2, C18orf32, MIS18A, PKP1, ZNF32, ZXDC, ENSG00000259577, AL159153.1, CFAP119, EGLN2, DERL2, AL121584.1, TTC13, MTND4LP7, RLBP1, MTERF4, IFNAR1, RNU4-40P, PLK1, CCR5, KCNQ1, TRMT112, AC005746.3,
LGR6, SLC27A3, AGBL5, STX18-AS1, RNU2-11P, TMEM171, ENSG00000266913, ENSG00000272647, ENSG00000278013, PNLDC1, AC108681.1, ENSG00000215586, ENSG00000272525, POP4, SIN3A, HSPB3, ACY1, R3HDM1, ST13, ZBTB33, AC121761.2, DNAJC22, SMCHD1, MIR218-1, IL9,
MIR150, ENSG00000249249, DHCR24, BNIPL, ENSG00000251619, ARAF, SPATA3, ZBTB26, LINC03013, MTHFS, LRRC41, UGT3A2, CREB3L1, ENSG00000271370, EIF1AD, TMEM254, SEMA7A, TRAF3IP2, CLPSL2, ZNF57, ENSG00000231643, ENSG00000227454, ENSG00000277081, ENSG00000215572, ENSG00000279227,
ENSG00000263620, TMEM160, CAPN8, C1orf35, UCHL1, ENSG00000213204, RAP1GAP2, CEBPG, TMEM205, AC022447.3, ST3GAL2, ENSG00000158747, ENSG00000228366, TMED7-TICAM2, BMP7, CSRNP2, RAB11B, POU5F1B, PPP4R2, GALNT1, MATN1-AS1, HSD11B1-AS1, BCDIN3D-AS1, METRN, MIR548U,
DHX15, NUP107, ENSG00000236354, PTMAP5, ZBTB34, CGB1, FKBP7, AC016542.1, RPEP6, AL049597.2, ATG16L1, CHRNA6, GPCPD1, NAALADL2, SUGP1, LOC101929657, TMCO4, CYP4A27P, SHBG, ERO1B, MLKL, HYAL4, DTX1, ZNHIT3, DLD,
ZBTB17, KLK10, DNAH3, ACTR3B, FPGT, ENSG00000255045, EXOSC9, RNU6-640P, UBE2A, PAXBP1, XRRA1, PRDM9, RNU2-32P, UBE2V1P4, AC007493.2, METTL25, MIR3936HG, RPL39, ENSG00000280082, AL121761.1, ENSG00000222460, WARS1, AC107294.1, COG8, QRFPR,
DOCK7, ENSG00000232912, AL121820.2, ENSG00000204055, DHCR7, FRMD3, RAB34, ZNF890P, ENSG00000233514, PKP4-AS1, ENSG00000253468, GLYCTK, AC008897.2, PLGRKT, MAFG, RPL7AP82, ENSG00000276722, BCL2L13, ENSG00000244879, ENSG00000199523, UBE2D4, AC027031.2, RNASE4, GPAT4, ENSG00000237166,
TRPM6, SAP30BP, NCAM1-AS2, ANKRD52, SCCPDH, PITX1, NDUFA7, ZMYND10, SLC25A12, SPAG17, ZMYND19, LAMTOR5, SREBF1, AC126365.1, RIOX1, OPA1, MCC, ENSG00000237301, AUNIP, DIPK1B, UHRF2, NHERF2, LHFPL2, DIP2A-IT1, SNHG10,
AP000432.1, GIPC2, AC010198.1, TXNRD3, RPL7P60, ENSG00000227959, LOC127814295, CCDC80, ZNF322, DDX23, NCOR2, SAT2, NFKBIZ, AC093334.1, HSPA8, ALDH1B1, ALDH1A3-AS1, PLK4, SKP2, ENSG00000265469, BOLA3-DT, PISD, ENSG00000214269, KRT18P32, AC090971.1,
RNU6-593P, CYP4F33P, OR10AH1P, ITPRID2, ITGB2, LINC02391, IQSEC1, DNAJC3-DT, RN7SKP157, ENSG00000241825, SLC25A19, MIR3143, CFAP210, RTTN, DONSON, ZFX, ABTB2, CSTF2, ENSG00000235910, ENSG00000252284, MT-ND2, AURKAIP1, CBY1P1, DDX55, SNAI3-AS1,
TIAL1, POLA2, PTPRJ, SOX14, AQP7, PEMT, HMOX2, PPP1R12A, AC023824.1, IFIT5, AC078795.2, COL6A3, MTERF3, DACT1, LOC101927344, SV2A, XPOTP1, ZNF839, CIMIP2C, AC087500.2, GLP2R, MAP3K20, RNU6-1055P, ENSG00000227838, RNU6-618P,
NUBPL, CREBZF, PIEZO1, RABAC1, RHBG, FOXP1, MLF1, RNU6-1065P, UTP4, LIPT2, GIGYF2, IL1R2, ARMC5, KCNJ11, ENSG00000230526, RNU6-607P, ST6GAL1, TENT5A, USP45, PYM1, NPTX2, AC117394.2, AC026469.1, DHX36, AC006116.9,
ENSG00000258788, ANO7, LINC03227, TNXB, CABLES1, LRRC23, AC005332.2, GPR156, ABTB1, ENSG00000258930, PRCC, KHDC1-AS1, ENSG00000280023, ZC3H12A, RFK, SNX21, MLF1-DT, ARHGEF15, LINGO1-AS3, ENSG00000245970, GGA2, ENSG00000237704, TUBG2, ENSG00000237317, GFAP,
RRAS2, HK2, ENSG00000272057, HSFY1P1, DTYMK, LINC01757, LOC100422398, MANEA-DT, ENSG00000242324, C6orf141, TGDS, LINC01898, ENSG00000258711, AC016737.1, ZNF470, MIR3199-2, AL596094.1, NMRAL2P, ENSG00000257545, BAG4, MAST4, PCGF2, VDAC2, FOSL1, UBE2E3,
MAFTRR, AC120498.9, SH2D3C, ITGB5, AC079584.1, TMX2, PRMT3, CYP3A52P, TNS2-AS1, ENSG00000270966, CEACAMP1, JAZF1, WBP2, EWSR1, MBOAT2, E2F7, AC106037.3, TUBGCP6, CACNG5, SLAMF1, SEMA6B, ANKHD1-DT, MIR5702, PVT1, MAN2C1,
TH2LCRR, MIR6780A, SLC38A2, CCNA1, ENSG00000163602, ZNF354A, FBLN7, LINC03011, DMKN, PDE3B, HEXIM1, SMG5, MIR638, RBM33, CLIC4, AC008406.3, SLC35G1, CDK5RAP1, ECHS1, FOXF1, RAB40AL, EEF1AKMT1, ENSG00000236180, AC008738.6, ENSG00000272021,
EMC6, PCDHGB5, RN7SKP4, CCDC184, AGGF1P6, ARSA, FBXL18, ENSG00000280265, SSX2IP, SCN2A, WNK4, CD46, MT2A, HACL2, RNU6-1105P, TMEM74B, ENSG00000214301, LINC00629, CKLF, RAD54B, LINC01607, ENSG00000253455, SPMIP6, UNC13D, RYK,
ENSG00000260774, MIEF1, ILF2, RNF121, ARHGEF26-AS1, C10orf90, NMNAT1, HTRA2, PAM16, PCDH7, USP44, AC067750.1, RAB12, IL23A, PRORP, PRKAA2, RTKN, RSPO3, ENO1, CENPBD1P, KCNK12, AC005726.3, RN7SL521P, MIR4736, AC087273.1,
LPCAT3, AL732314.6, RAE1, PDCD11, HBQ1, LINC01291, PLPP3, ENSG00000257718, SYN3, ENSG00000235685, ENSG00000261002, ACVRL1, RWDD2B, AC024267.6, ENSG00000237663, LARP1, MED8, CCDC183, RNU1-30P, SIPA1L1, LRRC37A5P, TMEM91, RN7SKP232, HEY1, ERP29,
AC068295.1, TSC1, ENSG00000273596, ENSG00000232848, REV3L, MIR4737, AP001178.1, PEAK1, WAPL, AREG, PEBP1, MUC1, SNRPE, SEC23B, PACS1, RN7SL278P, AGBL1, RIPK1, MNS1, MIR3139, KIAA1191P2, ENSG00000168630, F2RL3, UBB, ENSG00000260668,
ENSG00000254314, ADHFE1, ATG12, MSH6, WDR49, WSCD2, LOC101927040, ENSG00000250448, BCL3, JMJD7, STX16, COASY, WDR54, CCDC200, ENSG00000259987, SNHG35, AC144450.1, HTR5BP, RIOK1, CCNO-DT, ENSG00000250114, GJD3, STIM1, ASPA, ABRAXAS2,
KIAA0825, AL139286.2, ARGLU1, GNA13, ALDH9A1, NDUFB4P10, CCDC74A, FAM227B, AFG2B, RNU6ATAC17P, AC008060.2, ENSG00000281137, PSMD7, ENSG00000248521, SMURF2, DBI, MYADML, ODF1, AMBP, EIF2B5, NQO2, ENSG00000236262, NDFIP1, PRKRIP1, SYT16,
TRIM16L, PHLDA2, AC103739.1, ENSG00000225808, ENSG00000270897, ENSG00000259434, PA2G4, RHBDD3, CIAPIN1, AC034114.2, MKLN1-AS, MPP3, ENSG00000264116, NUDT14, PAQR9, CD63-AS1, ALG2, ENSG00000278977, ENSG00000253688, ENSG00000232320, CDC27, DYNLRB2, RNU6-213P, ZNF716, HELZ,
PHF12, ADGRE2, PARGP1, SF3B3, PTPN14, AD000671.3, DCP1B, ERO1A, RFKP6, ENSG00000281501, AC009097.2, ENSG00000279858, RPL10AP2, ARL4C, ENSG00000231184, AL161785.2, WDR53, AASDHPPT, ENSG00000228265, RWDD3, ST20-MTHFS, SLIRP, PPP1R12C, ENSG00000214796, POLG2,
E2F4, RPL23, SARAF, DKFZP434A062, KLF2-DT, STT3B, ENSG00000273272, SPAG8, GNAS, TMEM216, PTPRO, ACTR1B, ENSG00000183929, USP36, ENSG00000273269, SAMD4B, SYF2, NFATC2IP, PACSIN2, ENSG00000236907, MAP4K2, COL4A2, BRCA1, ENSG00000237494, TRAK1,
NT5C3A, DPY19L4, INO80E, FAM174B, BTBD19, SRRM4-AS1, CAMKMT, AC005920.1, ENSG00000271365, STH, CEP164P1, PNP, ENSG00000248999, SMIM7, FEZ2, ARG2, RNPS1, ZNF790-AS1, ZNF527, CXCL1, LOC107986237, SLC12A8, NACAP5, PMVK, ENSG00000223559,
LOC100421116, SNURF, ZFP91P1, RNU6-211P, TDRD5, AC092746.1, RNA5SP351, ENSG00000267594, RNU7-77P, TASOR2, LINC02120, IL20RA, ENSG00000256721, LINC01664, MFSD6, NCR3LG1, XKR5, HMGN1P5, KATNAL2, NTF3, ROR1, IL4I1, CSNK1G2, ZNF497, ZNF879,
HPSE2, CCDC194, IL6ST, AL049541.2, PITPNC1, MINAR1, AC004839.2, TRBV5-3, RTKN2, ZDHHC12, POU2F2, ZNF251, IGFBP6, FST, ATP23, OR7E91P, DIRC3, SERP1, ENSG00000249013, SNORA25, AC010761.4, ZIC1, AGFG2, LOC100418888, R3HDM4,
DENND2A, ENSG00000255159, ENSG00000223505, ENSG00000225329, ENSG00000283467, DENND6A, SLC4A3, SLC38A11, SHC1, ENSG00000228624, ANKRD6, FANK1, EPM2AIP1, ENSG00000255163, C11orf97, ENSG00000259953, VWA5A, LLPH-DT, AC008764.6, EBLN3P, CAMKK2, UBAP1, POLR3C, PELI2, CTDNEP1,
AC100836.1, NAP1L1, SNAP29, ENSG00000245059, ENSG00000277188, AC018521.3, SSR1, NME9, BRINP3, MTOR, CATSPERE, TTLL1, ENSG00000260000, NAGLU, NREPP1, ENSG00000279840, DPH5-DT, EWSAT1, MCM7, STYX, CHMP5, ENSG00000246263, ENSG00000271625, UTP20, DHDH,
USP20, ENSG00000234709, ANKIB1, NEURL3, AC018680.1, LATS2, CAMLG, RAB3GAP2, ENSG00000280150, GOLIM4, SLC1A5, ENSG00000279730, MTHFD1L, ENSG00000227241, KLF2, ENSG00000237642, ENSG00000246889, CDC20-DT, ADAP2, STK4-DT, STARD3NL, ZNF317, ENSG00000232896, PRDM16-DT, TRAM1,
VPS51P1, EVA1B, VEGFC, AC233992.1, MILIP, FAM163A, AL121672.3, PDE4DIP, SKOR1, ENSG00000256861, SH3GLB1, ETNK1, NDUFA9, CENPCP1, MAP3K13, LASP1NB, ARNT, AJ003147.2, CLCN7, ENSG00000236278, PABPC1, MAP3K8, TMEM203, LOC124903037, ENSG00000278944,
RGMB-AS1, SLC66A2P1, LOC124900433, STUB1, KIF11, CNPY3, SPATA22, ENSG00000218175, SNX10, MIA2, RPH3A, TMEM268, LINC01124, ENSG00000248554, CSF1R, ENSG00000227911, SPRYD7, PRR13, SYNPO2L, SIK3, SLFN5, PFKL, ENSG00000272502, ERMN, NPM1P40,
LINC01194, FAAP20, LINC00664, TXNRD1, ITPRID1, FENDRR, MTBP, LY6S-AS1, ANKRD34A, ENSG00000229715, UPB1, DLGAP2-AS1, ENSG00000255581, OR8H3, ENSG00000275958, RNU6-711P, SNORD2, ENSG00000278106, LONRF1, NCKAP1, RHEB, RAD52, PPP2R3A, ZNF713, RELA,
AC087501.4, SLC7A5, MIR4999, ENSG00000203616, ENSG00000221753, AC019349.1, PPP2R3C, DRC10, FP325330.2, GMDS, KIF21B, ENSG00000259231, CXADR, NRG4, ENSG00000237053, AC078909.1, IGF2BP2, KLK8, LINC02248, BLOC1S6, SPATA24, NIT1, SNORA71C, STK32B, FRS3,
LOC124904963, NIP7, RPL21P21, SET, FRMD3-AS1, CCDC87, TCEANC, AMMECR1, TEAD1, COL28A1, CTSS, RNF20, LOC102606466, KRT18P54, LRRC8D, ENSG00000249311, TNFRSF12A, SNTB1, EIF2AK4, SSBL3P, ABCF2P1, LINC02074, CEBPZOS, ERLIN2, SH3PXD2B,
MDH1B, ADCY10, ZNF767P, AC005162.2, LARGE1-AS1, ATOX1, ENSG00000250222, TPRG1L, KIF22, ENSG00000231466, PGLS-DT, UCP2, IFT54, ALG14, MIR3194, ENSG00000224128, USP4, RPL7, TBC1D2B, CYCS, TRPM4, ENSG00000225446, LINC00879, RNA5SP120, ALDOA,
SSB, ITPR3, SRD5A3, CDKN2D, TNRC6A, ENSG00000239443, ENSG00000230428, RUFY2, NTRAS, MIF4GD, LIAS, AL121612.1, CPB2-AS1, CCDC62, NAT1, RTN4IP1, TMEM222, B3GALNT2, FAM171A2, ENO1-AS1, AF131215.2, TP53TG5, ENSG00000223965, GPR160, MPL,
AL137856.1, KCNB1, RPPH1, TRAIP, ARAP1, TXNDC11, CYP3A43, SOCS2-AS1, BCYRN1, SNF8, AL049796.1, ZNF217, YARS1, MYO9A, ENSG00000223951, ENSG00000240919, CYCTP, ABL1, CD163, MAML3, AARSD1, SESTD1, ZDHHC16, TP53I13, MIR4285,
PEX2, GIMAP5, PLIN4, PRRT4, EPHB4, TFAP2B, HDAC4, KIF21A, SNHG8, VPS37A, SP1, TMEM65, ENSG00000279807, MEX3D, COQ9, ENSG00000267001, PCLAF, MEI1, PXN-AS1, DVL2, OR1P1, MRPL15, TERB1, ENSG00000232260, PLA2G4A,
ENPP2, SEC22B, NUDT6, CCT3, SLC4A1AP, KIAA0232, TANC1, NEURL1B, LINC00254, RABEP1, LRRC59, ZBTB44, ENSG00000250716, ENSG00000225719, TEFM, AL137024.1, RIMBP2, SMIM29, RNU6-638P, STOX1, PRR5, MIR6715B, RNA5SP202, SPTB, SLC22A2,
AC009126.1, ENSG00000228782, CAMK2A, CDKL2, ANKZF1, SLC6A12-AS1, ENSG00000231331, APBB2, SFXN5, IFIT3, ENSG00000259316, CROT, DRC3, PLPP2, TRAPPC2, TYK2, CDK17, HAUS3, RPS2P33, GALNT7-DT, BTF3L4, ANAPC16, ENSG00000206549, CUL7, ENSG00000270321,
MIR4257, ITGB8, RNA5SP323, ENSG00000245904, AC022447.5, SLC39A3, ENSG00000232727, VHL, LRIG2-DT, ENSG00000216723, ETFBKMT, ENSG00000237264, PROSER1, ENSG00000268173, SPIN2A, PVRIG, LOC105274304, ARID3C, ENSG00000224187, CD63, IDH1, BRAP, POLR1HASP, MAP2K1, OR10AK1P,
CERK, DGAT2, TRBV8-1, ENSG00000224585, HBS1L, GOLPH3, RSRP1, ANXA1, IDH1-AS1, AJ003147.1, COMMD5, ENSG00000279699, MTUS1, LGALS3, MYC, ENSG00000234761, SNORA50D, ZNF835, COMMD1, GMFB, DYRK2, SEC61A2, CNTN2, ENSG00000253817, ENSG00000264834,
EID2, TET1, DOC2B, FAM135A, CPSF3, ENSG00000220734, BCKDK, TP73, GJC1, ENSG00000254454, LYZ, SNORD24, SLC30A5, EMC10, ENSG00000279125, C2orf76, ENSG00000235150, U2SURP, CLDN6, ENSG00000253224, TMED9, RNA5SP96, AL133551.1, PABPC1L, LINC01998,
TBC1D20, SRP72P1, RBM14-RBM4, SMARCD3, RALBP1P1, CNOT10, AP3S1, AC027801.4, ADAM2, PITPNB, STON2, ENSG00000253512, LMBR1L, WIPI2, SNORD93, TCP11L2, PROSER3, IK, LINC01266, MT-TI, CS, AL356752.1, LRRC1, CTNNA1-AS1, ENSG00000223508,
NTN4, DMBX1, PCDHA8, S100A2, ZNF582, ENSG00000226148, BRIX1, CREM, LEPROTL1, ENSG00000237945, EXD3, LOC105376350, PRKCZ, TARID, PDP2, MINDY2-DT, BTBD2, SH2B1, ENSG00000244627, ANLN, SACM1L, ENSG00000253261, SETD4, CIAO1, ZEB1-AS1,
PPFIA2-AS1, SH3GL3, TMEM263-DT, ENSG00000247570, MAP7D1, OAF, LETMD1, AGA, PSMC6, FANCL, AC114488.3, SRRM2, SYCE3, SPC24, ST18, ARL5AP3, ADAT2, TTC21B, RPS5, RNU6-396P, MYADM, PRR27, BCAP31, PRODHLP, EPB41L4B,
HAND2-AS1, LRBA, U62317.1, LOC100128833, C10orf95, RNU6-273P, ENSG00000264193, CENPH, IFTAP, MST1L, NUP42, ENSG00000279992, ENSG00000229143, GNAL, SRARP, ELL3, ENSG00000231196, RNU6-1073P, MT1X, LOC107985532, ZNF609, CLASP2, ADAM24P, COMMD6, ZNF837,
FRG1CP, ENSG00000229256, USP24, OR2L6P, ABLIM1, AC011990.1, TCF7L2, ENSG00000105889, ENSG00000181227, ZNF440, AP000873.4, MPLKIP, AL359710.1, ZNHIT2, POC1A, AL161785.3, CCDC110, SPCS3-AS1, P2RY1, KAT8, ZNF496, GATA6-AS1, WTIP, AC022784.6, MAU2,
LARGE1, WDR41, PRKAR2B, SLC25A43, MICAL3, ZNF395, MIR378D2HG, RNU6-796P, OR7E23P, UBE2D3, CFL2, RPA1, TNFRSF10A-DT, ENSG00000258539, C2CD2, TIGD7, ENSG00000249774, ITGA4, SCAF11, UMODL1, YBX1, IRF2BP1, ANKRD29, ZZZ3, TRIM16,
ANAPC11, RUFY1, STAMBP, HINT2, RPS16, ENSG00000213236, ENSG00000274823, MID1IP1, NRG1-IT1, ENSG00000233933, HEXA-AS1, AKIRIN2, FTCD, MYOF, ENSG00000276304, DNM1P46, ENSG00000250256, HIPK3, COQ10A, AHCTF1, SUGT1P2, LHPP, AC087623.1, VEPH1, MMACHC,
SMUG1, MALSU1, DNAJB4, GPC5, RN7SL743P, RPL5P2, ENSG00000232065, ARID5B, DCAF12, ZC3H12C, ENSG00000269388, WARS2, ENSG00000230658, AC008147.1, ENSG00000108958, RTN2, ZC3H18, MIR3912, HMHB1, IL9R, MIR5707, PPP1R14B-AS1, COL13A1, RNASE11, AC027228.2,
EEFSEC, ERCC6L2-AS1, KANK4, ENSG00000225975, CLASRP, POLD1, FEZF1, RNU4-61P, SNX12, CCT6A, TEKT3, COA6-AS1, TMEM154, ENSG00000233008, ENSG00000273674, MARCHF3, PLIN3, GADD45G, ENSG00000235790, CCDC175, NME8, ENSG00000239736, ENSG00000268581, MTO1, KLF10,
LINC00841, C19orf44, ZNF844, BCS1L, DSCR4, ENSG00000268723, DYRK3-AS1, AP1AR, VWA8, KHK, AC004543.1, ZNF256, B3GALT5-AS1, MIR5087, DTX4, AZIN1, IMMP1L, CHRNA2, LRPAP1, ENSG00000254441, PSD3, PSPC1, MIR7848, STYXL2, AL713866.1,
KCNH2, PROX1, NGLY1, ENSG00000253945, SYNGR3, TMEM147-AS1, CLTA, KRT18P15, ZC3H15, BBLNP1, Z99774.1, GDPD1, ACAA2, MOV10L1, ZNF675, LINC01126, DLGAP1, AP005262.2, PMM1, PPFIA4, ENSG00000253111, HSF2BP, MTND5P11, FHL1, SLCO2B1,
TRIML2, IARS2, ENSG00000248114, AC007001.1, ENSG00000239523, MIR425, PORCN, PODN, SAMD14, SUGT1, CNOT9, KANSL1, ENPP4, AC012313.9, NFKB2, COG2, TAMALIN, FOXC1, DLEU7-AS1, MIR1244-3, ENSG00000267321, ENSG00000267582, FAM199X, ENSG00000227616, ORMDL3,
DLGAP2, AP4M1, TLN1, H2AC4, GAL3ST4, MIR4795, TMEM102, MTA3, AC079610.1, IPO9, TOP1MT, TRPM2, TSPAN1, VAMP1, ENSG00000272523, C1RL-AS1, CASS4, PCGF3-AS1, FAM220A, NEDD4, LOC124900437, ENSG00000259250, HLA-DMB, EDARADD, AC010654.1,
AP006287.2, CADM2, FAN1, GDAP1, SAMTOR, TMEM59, ATP5MK, ACOT9, ENSG00000213201, ENSG00000263082, GABBR2, COQ10B, LINC02251, ENSG00000203709, MIR485, SLC26A4, KCNIP3, ENSG00000254860, SKP1, RPS2P46, FARS2-AS1, DHRS12, PRSS3P3, ENSG00000260795, RPL8,
NAA35, SLC2A4RG, ENSG00000280603, STARD5, ABALON, ENSG00000254678, RPS18P7, AC104984.3, ATP8A1, AC083843.2, ENSG00000259867, RAPGEF3, OGFOD1, ANO4, ENSG00000229608, YWHAZ, AL353801.3, LOC101929577, TACC1, ENSG00000231808, GNB2, DSEL-AS1, ENSG00000279126, BRWD1P3, STMN1,
DARS1, CIB2, ENSG00000226028, UBE2T, ENSG00000230910, DEFB123, CDC14A, ENSG00000178882, AL110292.1, P4HA2, SLC35F3, SLCO3A1, MIR604, SIKE1, ZC3H11A, MBOAT7, SIRT1, RN7SL323P, SGPP2, RNU6-940P, HSD17B3, GUCD1, HYKK, THAP8, ENSG00000241810,
CDC20P1, NOTCH3, ABCG4, SAPCD2, DAB2, ENSG00000279446, NTAQ1, SRP14-DT, RN7SK, RALGAPA2, FBXO16, MIR4259, ENSG00000279423, SFXN4, TRIR, BAIAP2, RMND5B, MSL3P1, ENSG00000278991, ZNF407-AS1, ENSG00000255669, RPL19, SLC16A14, PSMA1, ABCA11P,
LINC03100, RBM3, KLHL5, BICD1, MRPL9, ENAH, MRPL40, IQGAP1, OSGIN2, SEM1, PDCD2L, ACOT7, CCNYL1, TMEM164, RNA5SP421, ENSG00000258125, GVQW3, KIF1A, TMC3, ACER2, GAL3ST1, FBXW2, PPP2R1B, KIF23-AS1, ENSG00000272917,
GRM8, ACSS1, EHD4, NUPR2, ENSG00000268847, ELAC2, CCDC112, TDRD12, EPB41L1, PSMF1, AC133550.3, OGFOD3, SNORD14E, PRC1, RORA-AS1, LIN54, EXOSC1, LINC00898, WDR35-DT, DBP, RFKP2, TOR1AIP2, ENSG00000250938, NCKAP5L, FLRT2,
CHMP4A, NAGK, HSD17B2, GPX3, ZKSCAN2-DT, KRT39, ENSG00000267681, OFD1, ZSCAN21, ART5, AC002428.2, LRP12, TMSB10, ENSG00000264689, TRMT11, CRIPTO, RNU1-6P, FLYWCH2, MMP15, MRS2P1, RNA5SP260, AC120024.1, POLR1B, GALNT10, ENSG00000279269,
GCC1, ZNF667, TTC27, RBP1, HTT-AS, ATXN1, UBL5, AIMP2, CAB39L, ENSG00000249206, SHISAL2B, NPAS1, ENSG00000235036, HIVEP1, TRIP13, LOC107984588, RPL39P16, ENSG00000159239, STT3A, LOC124904411, ENSG00000243368, ENSG00000230323, CHAC2, C8G, PFN4,
KIF13B, TNS2, CDS1, CALM3, CCDC97, RPL21P19, TRMT44, FBXL20, TINF2, MARCHF9, VEZT, AL355075.2, FA2H, RORC, AC010997.5, NDUFB4P3, MCM6, ENSG00000254111, AL121985.1, Z93930.2, AMZ1, CHPF, TRIO, ENSG00000236269, LOC105372705,
MAGEF1, TUBA1A, PRELID1, ESRP1, NQO2-AS1, SCAMP2, NUP205, SNX30, MUC20, AL132655.3, AC009145.2, NVL, F8, ENSG00000257246, LINC01209, DCAF4, CYGB, ENSG00000226670, ABCC11, UBA52P9, AC244517.4, BCL9, ENSG00000124224, KCND3, UTP18,
USP43, EPC2, SRSF5, CRAT, RNU6-380P, H2AC15, CCDC81, ADCY5, ENSG00000267121, ARL3, PKP2, TYRO3, STK38L, CHFR, LINC02981, TBX3, AC244517.1, RNA5SP243, DENND5B, MTMR2, CSNK1G1, AC027682.4, AC128709.1, AC087752.4, TECTA,
BTNL12P, ENSG00000253618, NUDT7, WWP1-AS1, IPO9-AS1, GALK2, TCP1P2, LINGO3, DIS3L2, KIAA0586, LOC101928107, TTC7A, RASGRF2, RNU6-300P, LYN, DPH1, METTL21C, ICE1, C16orf95, ZNF385B, FLJ12825, LIN7B, LOC100996437, ITM2B, ENSG00000250562,
HNRNPD, DUS2, FGF10, CLEC1A, SBK3, WDSUB1, PUS10, NRIP3-DT, ANKH, CD300LG, DDX54, MIB1, ENSG00000275015, PKN3, LMNTD2, NXN, PALS2, MIR6070, SEC62, NAA60, RNVU1-27, STPG3-AS1, ATXN7, ACTA2-AS1, RPL30P1,
FGF13-AS1, ENSG00000279273, ENSG00000249799, CCDC12, DCP1A, MOB3A, RANBP2, CLXN, GET3, RNU6-506P, AC022733.2, ADGB, RAC1, MAVS, HDAC1, MC1R, ENSG00000277878, KIF9, C10orf88, ENSG00000260572, CLRN1, HOATZ, VAC14, BMAL2-AS1, IFT25,
SLC15A1, SNORD127, NDRG2, SERPINE2, ENSG00000251670, JMJD7-PLA2G4B, ENSG00000203307, SLC66A1, AC073050.1, PCCA, RNA5SP242, INSL3, EPSTI1, TMEM183BP, LINC01637, RNU2-64P, TSR2, ETF1, KDELR1, RSF1, LMTK3, CICP12, RNA5SP84, ENSG00000133961, SMAGP,
RNU6-147P, FDFT1, TTI2, AP001363.2, KIF3A, SLC25A36, ENSG00000259943, CLBA1, ENSG00000227406, ACSL6, ASGR1, SPSB4, JAGN1, PSD, ENSG00000234297, ZMYND15, MIR6085, ENSG00000258924, IFITM1, SHB, ENSG00000232296, AL160313.1, ENSG00000255397, EFCAB10-AS1, POT1,
MR1, PHLDA3, UBE2R2-AS1, LOC100287014, NRM, RNY1P9, DIRAS3, ENSG00000255088, KIF26B, SPICE1, RIPOR3, PRMT1, RNF19B, RIIAD1, TRIM68, BTG2-DT, SNX13, GIMAP7, GNL3L, ENSG00000250339, CD81, RANGRF, FCER1A, PABPN1, RNU6-310P,
MT-RNR2, PMEPA1, AC098850.2, SSH2, CLDN34, SEMA5A, NF2, SEC14L1P1, PRAME, ACTR3, CCDC14, MORN1, UBXN6, LDLRAD4, AC092953.2, PCK1, TIGD6, ENSG00000225947, AC023669.1, KATNAL1, SKOR2, AC016556.1, BAG3, MDM4, IL12A
